BRF1
Homo sapiens, miEAA, NPInter mature

microRNAs (24):
hsa-miR-129-5p, hsa-miR-296-3p, hsa-miR-125b-5p, hsa-miR-330-3p, hsa-miR-135b-5p, hsa-miR-1197, hsa-miR-665, hsa-miR-877-3p, hsa-miR-339-5p, hsa-miR-542-3p, hsa-miR-488-3p, hsa-miR-3184-3p, hsa-miR-760, hsa-miR-5195-3p, hsa-miR-149-3p, hsa-miR-145-3p, hsa-miR-125a-3p, hsa-miR-874-3p, hsa-miR-4319, hsa-miR-331-3p, hsa-miR-199a-5p, hsa-miR-129-2-3p, hsa-miR-199b-5p, hsa-miR-532-3p
